Gene set: PMC11185840__F4
Species: Homo sapiens
Database: Harmonizome dataset PFOCR Pathway Figure Associations 2024
Description: Sphingolipids and complement components signaling in glioblastoma (Pathway Figure Optical Character Recognition, )
Study: PMC11185840
Link: https://pfocr.wikipathways.org/figures/PMC11185840__F4.html
Set type: pathway
Association: protein-pathway associations extracted from figures in published literature
Measurement: association by literature curation

Genes (10):
- BCL2L13 (BCL2 like 13)
- CTSL (cathepsin L)
- STAT3 (signal transducer and activator of transcription 3)
- NLRP3 (NLR family pyrin domain containing 3)
- ZEB1 (zinc finger E-box binding homeobox 1)
- JAK2 (Janus kinase 2)
- CXCR4 (C-X-C motif chemokine receptor 4)
- SPNS2 (SPNS lysolipid transporter 2, sphingosine-1-phosphate)
- S1PR1 (sphingosine-1-phosphate receptor 1)
- PPIL1 (peptidylprolyl isomerase like 1)
